# endothelial cell chemotaxis

Organism: Homo sapiens
Source: Harmonizome dataset GO Biological Process Annotations 2025
Set type: biological process
Association: gene-biological process associations from curated gene annotations
Measurement: association by literature curation

The directed movement of an endothelial cell guided by a specific chemical concentration gradient. Movement may be towards a higher concentration (positive chemotaxis) or towards a lower concentration (negative chemotaxis). (Gene Ontology, GO_0035767)

Genes (10):
CCN3, CXCL13, CORO1B, PLEKHG5, EGR3, NRP1, RAB13, VEGFA, PIGU, NR4A1

Link: http://amigo.geneontology.org/amigo/term/GO:0035767
